modification-dependent macromolecule catabolic process
Homo sapiens, Harmonizome dataset GO Biological Process Annotations 2023

The chemical reactions and pathways resulting in the breakdown of a macromolecule, initiated by covalent modification of the target molecule. (Gene Ontology, GO_0043632)

Link: http://amigo.geneontology.org/amigo/term/GO_0043632
Set type: biological process
Association: gene-biological process associations from curated gene annotations
Measurement: association by literature curation

Genes (9):
- UBB (ubiquitin B)
- TUT7 (terminal uridylyl transferase 7)
- RPS27A (ribosomal protein S27a)
- NEDD8 (NEDD8 ubiquitin like modifier)
- UBA52 (ubiquitin A-52 residue ribosomal protein fusion product 1)
- TUT4 (terminal uridylyl transferase 4)
- DIS3L2 (DIS3 like 3'-5' exoribonuclease 2)
- ISG15 (ISG15 ubiquitin like modifier)
- RPS27AP5 (ribosomal protein S27a pseudogene 5)
